Organism: Candida albicans SC5314
Source: Candida Genome Database phenotype annotations

Genes whose perturbation gives this phenotype (1):
- KRE9 (Kre9p): null, homozygous diploid, classical genetics PMID:9707560

Phenotype: utilization of carbon source: decreased (glucitol)
Parent terms: is a utilization of carbon source: decreased
